Organism: Homo sapiens
Source: Enrichr library GeDiPNet 2023
Set type: genes associated with a disease
Resource: http://gedipnet.bicnirrh.res.in/

Genes (46):
- CPLX1 (complexin 1)
- C1QA (complement C1q A chain)
- CNTNAP2 (contactin associated protein 2)
- PRKAR1B (protein kinase cAMP-dependent type I regulatory subunit beta)
- SYNGAP1 (synaptic Ras GTPase activating protein 1)
- SH2B1 (SH2B adaptor protein 1)
- GATAD2B (GATA zinc finger domain containing 2B)
- MAPT (microtubule associated protein tau)
- PSEN2 (presenilin 2)
- TBK1 (TANK binding kinase 1)
- PRPS1 (phosphoribosyl pyrophosphate synthetase 1)
- LHX1 (LIM homeobox 1)
- IRAK1 (interleukin 1 receptor associated kinase 1)
- PPP2CA (protein phosphatase 2 catalytic subunit alpha)
- HNF1B (HNF1 homeobox B)
- APP (amyloid beta precursor protein)
- CRKL (CRK like proto-oncogene, adaptor protein)
- HNRNPA1 (heterogeneous nuclear ribonucleoprotein A1)
- GJB1 (gap junction protein beta 1)
- ABCD1 (ATP binding cassette subfamily D member 1)
- TREM2 (triggering receptor expressed on myeloid cells 2)
- PPP3CA (protein phosphatase 3 catalytic subunit alpha)
- MAPK1 (mitogen-activated protein kinase 1)
- ABCA7 (ATP binding cassette subfamily A member 7)
- ERLIN2 (ER lipid raft associated 2)
- TBC1D24 (TBC1 domain family member 24)
- C1R (complement C1r)
- STAT4 (signal transducer and activator of transcription 4)
- FTL (ferritin light chain)
- FLCN (folliculin)
- VCP (valosin containing protein)
- TOMM40 (translocase of outer mitochondrial membrane 40)
- ADGRG1 (adhesion G protein-coupled receptor G1)
- ANKK1 (ankyrin repeat and kinase domain containing 1)
- ADNP (activity dependent neuroprotector homeobox)
- MBD5 (methyl-CpG binding domain protein 5)
- DRD2 (dopamine receptor D2)
- HNRNPA2B1 (heterogeneous nuclear ribonucleoprotein A2/B1)
- BCR (BCR activator of RhoGEF and GTPase)
- SPP1 (secreted phosphoprotein 1)
- TM4SF20 (transmembrane 4 L six family member 20)
- PSEN1 (presenilin 1)
- MSTO1 (misato mitochondrial distribution and morphology regulator 1)
- NR4A2 (nuclear receptor subfamily 4 group A member 2)
- SORL1 (sortilin related receptor 1)
- SQSTM1 (sequestosome 1)

Set: Language Disorders
